Organism: Mus musculus (genes given as human orthologs)
Source: Harmonizome dataset MPO Gene-Phenotype Associations
Set type: phenotype
Association: gene-phenotype associations from phenotyping studies of knockout mice
Measurement: association by various assays depending on phenotype

Genes (9):
- ABCA4 (ATP binding cassette subfamily A member 4)
- CBX6 (chromobox 6)
- DUSP1 (dual specificity phosphatase 1)
- IKBKG (inhibitor of nuclear factor kappa B kinase regulatory subunit gamma)
- IL22RA1 (interleukin 22 receptor subunit alpha 1)
- LMNA (lamin A/C)
- MYO7A (myosin VIIA)
- SLC24A5 (solute carrier family 24 member 5)
- USP4 (ubiquitin specific peptidase 4)

Gene set: abnormal epidermal pigmentation
anomaly in the coloration of the epidermal layer of the skin due to changes in the amount, shape, or distribution of cells producing pigment (Mammalian Phenotype Ontology, MP_0009387)
Link: http://www.informatics.jax.org/searches/Phat.cgi?id=MP:0009387
